Organism: Homo sapiens
Source: miEAA, miRTarBase mature

microRNAs (13):
hsa-let-7a-5p, hsa-let-7f-5p, hsa-miR-423-3p, hsa-miR-100-5p, hsa-miR-30a-5p, hsa-miR-193b-3p, hsa-miR-16-5p, hsa-miR-21-5p, hsa-let-7c-5p, hsa-miR-30b-5p, hsa-let-7e-5p, hsa-let-7b-5p, hsa-miR-505-5p

microRNA set: BAZ1B
